Annulus (subcellular location)
Homo sapiens, Human Protein Atlas

Genes (50):
AK1, ARMC9, ATP8A2, BBS4, BOLL, CATSPERE, CBY2, CCT5, CEP120, CEP135, CFAP46, CXorf66, DNAH7, DNHD1, DRC2, DYNC1H1, DYNC2LI1, EML4, FLACC1, FSIP1, HMGB2, HPRT1, HSPA1A, HSPA1B, HSPA1L,
HSPA2, HSPA5, HSPA6, HSPA8, KIF23, KIF2A, KRT39, PNPLA5, PROM2, RAB11FIP5, RSPH3, RSPH4A, SCNN1A, SEPTIN10, SEPTIN11, SEPTIN12, SEPTIN2, SEPTIN4, SEPTIN8, SLC26A8, SPMAP2, TEKT4, TSSK1B, UNC119B, ZG16
